Gene class: Single cell expression cluster 12: Endothelial cells - Angiogenesis & vascular homeostasis
Species: Homo sapiens
Database: Human Protein Atlas

Genes (216):
ABCC4 ABLIM1 ADAMTS6 ADGRG6 AFF1 AKAP12 ANKRD29 ANKS1A ANO2 APP ARAP3 ARFGEF2 ARGLU1 ARHGAP29 ARHGAP31 ARHGEF3 ATP11C ATP8B1 BCR BMP6 BMPR2 BRWD1 BTNL9 CALCRL CARD8
CCDC68 CCM2L CDC42BPA CDC42BPB CHIC2 CLEC1A CLIC4 CMTM8 CNTNAP3B CPXM2 CRIM1 CRYGS CSNK1A1 CYP1B1 DOCK1 DOCK6 DOCK9 EFNB2 EMCN EML1 EMSY EPB41L4A EPHA4 ERG FAM171A1
FAM219A FAT4 FGD5 FLNB FLRT2 FLT1 FMNL2 FOXO1 FRYL FZD6 GARRE1 GASK1B GFOD1 GMDS GNA14 GOLPH3 GRK5 GSE1 HDAC7 HDGFL3 HEG1 HMBOX1 HS3ST2 HSPG2 IKBKB
IL15RA IL33 ITGA1 ITGA10 ITGA5 ITGA9 JAM2 KLHL5 LDB2 LDLRAD3 LIMCH1 LIMS2 LOXL2 LRCH1 LRRC1 LRRC70 MCF2L MEF2A MPDZ MRTFB MTUS1 NCOA7 NDRG1 NF1 NFIB
NKTR NOD1 NOS3 NOSTRIN NOTCH4 NOVA2 NRP1 NUAK1 NUDCD1 PDGFB PDS5A PECAM1 PGM2L1 PIK3C2A PIK3C2B PIK3C3 PIP5K1C PIR PKP4 PLA1A PLA2G4A PLAT PLCB4 PLCXD3 PLD2
PLOD2 PLSCR4 PLXNA2 POLA1 POSTN PPP1R13B PPP2R5E PREX2 PTK2 PTPRB PTPRG PTPRM RAPGEF4 RAPGEF5 RASAL2 RASGRF2 RBMS2 REELD1 RERE RIN2 RNF217 RUNX1T1 SASH1 SCMH1 SEC14L1
SELENON SH3RF3 SHANK3 SHE SKOR1 SLC25A29 SLC30A7 SLC5A4 SLCO2A1 SLFN12 SMAD6 SMAD7 SMAD9 SNTB2 SOS1 SOST SPAAR SPRED2 SSBP3 SSH1 STARD8 STOX2 STX12 SULF1 TACC1
TAF1C TANC1 TBCD TCF4 TCF7L1 TDRD10 TEAD2 TECPR1 TEK TGFBR2 TGFBR3 TGM2 TLL1 TMEM44 TMTC1 TNFRSF10B TRIM56 TSHZ2 TSPAN14 TSPAN5 TSPAN9 TTC28 UACA UCK2 UTRN
VEGFC VGLL4 VWF WARS1 WDR44 WWC2 WWTR1 ZBTB46 ZCCHC14 ZDHHC14 ZFYVE28 ZMIZ1 ZNF347 ZNF366 ZNF423 ZNRF1
